Organism: Homo sapiens
Source: miEAA, miRPathDB GO Molecular function mature

microRNAs (2):
hsa-miR-146a-5p, hsa-miR-381-5p

microRNA set: cytokine receptor activity
